Organism: Homo sapiens
Source: Harmonizome dataset GO Cellular Component Annotations 2015
Set type: cellular component

Genes (35):
ARSL BET1L CLIP3 CLN3 COG2 DNMBP GALNT2 GBF1 GOLGA7 GOLGB1 GOSR2 LPCAT2 MARCHF4 MARCHF9 MBTPS1 MGAT2 NSF NSFL1C OCRL PLK3 RAB14 RAB27B RAB30 RAB34 RASIP1
SULF1 SULF2 TMBIM4 TOM1L1 TRAPPC4 USO1 VCPIP1 VRK1 VTI1A ZFYVE1

Gene set: golgi stack
The set of thin, flattened membrane-bounded compartments, called cisternae, that form the central portion of the Golgi complex. The stack usually comprises cis, medial, and trans cisternae; the cis- and trans-Golgi networks are not considered part of the stack. (Gene Ontology, GO_0005795)
Link: http://amigo.geneontology.org/amigo/term/GO:0005795
